Gene list: kcnv2
Organism: Homo sapiens
Source: Harmonizome dataset GeneRIF Biological Term Annotations
Set type: biological term
Association: gene-biological term associations from literature-supported statements describing functions of genes
Measurement: association by literature curation
potassium channel, voltage gated modifier subfamily V, member 2. Voltage-gated potassium (Kv) channels represent the most complex class of voltage-gated ion channels from both functional and structural standpoints. Their diverse functions include regulating neurotransmitter release, heart rate, insulin secretion, neuronal excitability, epithelial electrolyte transport, smooth muscle contraction, and cell volume. This gene encodes a member of the potassium voltage-gated channel subfamily V. This member is identified as a 'silent subunit', and it does not form homomultimers, but forms heteromultimers with several other subfamily members. Through obligatory heteromerization, it exerts a function-altering effect on other potassium channel subunits. This protein is strongly expressed in pancreas and has a weaker expression in several other tissues. [provided by RefSeq, Jul 2008] (NCBI Entrez Gene Database, 169522)

Genes (2):
KCNV2, BMP2
